intellectual developmental disorder, autosomal dominant 52
Homo sapiens, GenCC gene-disease validity submissions

Identifier: MONDO:0030918

Genes (1):
- ASH1L (ASH1 like histone lysine methyltransferase): strong (autosomal dominant, Illumina) PMID:12702659 PMID:23033978; strong (autosomal dominant, Labcorp Genetics (formerly Invitae)) PMID:27824329 PMID:28263302; strong (autosomal dominant, G2P) PMID:25961944 PMID:28394464; strong (autosomal dominant, PanelApp Australia) PMID:23033978 PMID:25961944
